# cellular response to prostaglandin stimulus

Organism: Macaca mulatta
Source: Gene Ontology annotations
Aspect: biological process
Evidence codes: IEA electronic annotation; ISS sequence or structural similarity

Any process that results in a change in state or activity of a cell (in terms of movement, secretion, enzyme production, gene expression, etc.) as a result of a prostagladin stimulus.

Genes annotated directly (2):
- AKR1C1 (aldo-keto reductase family 1, member C1 (dihydrodiol dehydrogenase 1; 20-alpha (3-alpha)-hydroxysteroid dehydrogenase)): involved in, ISS
- LOC711440 (aldo-keto reductase family 1 member C3): involved in, IEA

Further genes annotated to more specific terms (12):
ADCY6, AKAP8, ANKRD13C, CCL19, CCL21, CCR7, PTGDR, PTGER2, PTGER4, PTGFR, SFRP1, TNFSF4

Identifier: GO:0071379
Parent terms: is a cellular response to hormone stimulus; is a response to prostaglandin; is a cellular response to lipid
Child terms with annotated genes: cellular response to prostaglandin E stimulus (9); cellular response to prostaglandin D stimulus (5)
